Organism: Homo sapiens
Source: Harmonizome dataset GO Biological Process Annotations 2023
Set type: biological process
Association: gene-biological process associations from curated gene annotations
Measurement: association by literature curation

Genes (21):
- ABCA3 (ATP binding cassette subfamily A member 3)
- ABCA8 (ATP binding cassette subfamily A member 8)
- ABCB1 (ATP binding cassette subfamily B member 1)
- ABCC1 (ATP binding cassette subfamily C member 1 (ABCC1 blood group))
- ABCC11 (ATP binding cassette subfamily C member 11)
- ABCC2 (ATP binding cassette subfamily C member 2)
- ABCC3 (ATP binding cassette subfamily C member 3)
- ABCC5 (ATP binding cassette subfamily C member 5)
- ABCG2 (ATP binding cassette subfamily G member 2 (JR blood group))
- GJA1 (gap junction protein alpha 1)
- NR1I2 (nuclear receptor subfamily 1 group I member 2)
- SLC15A2 (solute carrier family 15 member 2)
- SLC22A1 (solute carrier family 22 member 1)
- SLC22A2 (solute carrier family 22 member 2)
- SLC22A3 (solute carrier family 22 member 3)
- SLC22A4 (solute carrier family 22 member 4)
- SLC29A4 (solute carrier family 29 member 4)
- SLC31A1 (solute carrier family 31 member 1)
- SLC47A1 (solute carrier family 47 member 1)
- SLC67A1 (solute carrier family 67 member 1)
- SLC7A5 (solute carrier family 7 member 5)

Set: xenobiotic transport
The directed movement of a xenobiotic, a compound foreign to living organisms, into, out of or within a cell, or between cells, by means of some agent such as a transporter or pore. (Gene Ontology, GO_0042908)
Link: http://amigo.geneontology.org/amigo/term/GO_0042908
